# Fat3

Organism: Mus musculus
Source: miEAA, NPInter mature

microRNAs (2):
- mmu-miR-182-5p
- mmu-miR-96-5p
